Set: TG(14:1(9Z)/20:5(5Z,8Z,11Z,14Z,17Z)/20:3n6)
Species: Homo sapiens
Database: Harmonizome dataset HMDB Metabolites of Enzymes
Link: http://www.hmdb.ca/metabolites/HMDB48333
Set type: metabolite
Association: protein-metabolite associations by manual literature curation
Measurement: association by literature curation

Genes (34):
APOA1, APOA4, APOA5, APOB, APOC3, APOE, CD36, CEL, CES1, CETP, CPT1A, CPT1B, CPT2, DGAT1, DGAT2, LIPA, LIPC, LIPE, LIPF, LIPG, LPL, MGLL, MOGAT1, MOGAT2, MOGAT3,
MTTP, P4HB, PLB1, PNLIP, PNLIPRP1, PNLIPRP2, PNPLA3, PNPLA4, SLC27A1
